# PBX3 (PBX homeobox 3)

Organism: Homo sapiens
Source: ChEA3 tissue library, ovary
Content: genes co-expressed with the factor in samples of this tissue

Co-expressed genes (300):
CENPE, AHCTF1, CEP170, CKAP2, CPAP, UACA, TRAJ22, KIF20B, MND1, CCDC18, CENPF, ZNF280C, ROCK1, KRTAP15-1, LIM2, BRCA2, RP11-578C11.2, BMS1P12, NUP58, RP11-241F15.1, RP11-170L3.6, CTD-2126E3.5, HSPH1, SUN3, TRBV25OR9-2,
NANOGP8, KIF2A, SMC3, NF1P8, RANBP2, BORA, OR7A10, RERGL, RP11-955H22.2, RP11-15J10.1, TRAV12-1, GTF2H2C_2, CLSPN, BSPH1, SMC4, CYP2A13, RB1, TOP2B, BMS1, ZNF804A, SKA3, ZNF519P3, WDHD1, GOLGA4, TPR,
MAP7D3, CNTD1, CA5AP1, KIF14, GS1-388B5.3, FKBP6, SPANXN2, OR7E160P, OR8G2P, TRAJ56, CCDC88A, TRDJ2, LHX8, SGCZ, OR4A13P, LEO1, OR1F1, EIF5A2, OR6C65, GU182355.5, CSE1L, ASPM, CT476828.11, CT476828.22, AC005488.11,
TLE4, TEX15, OR4P1P, FBXO5, RPL23AP53, OR1F2P, OR8H2, CELA1, TRAV11, TDRD3, OR5H6, WASF4P, ZNF859P, MTCYBP3, NUF2, OR8K5, RP4-613B23.5, TRAJ12, ZFC3H1, LRRCC1, POM121L2, KIR2DL3, PROSER1, RP11-454P7.1, JMJD1C,
TRGJP1, TPP2, PLCB4, GTF2IP22, EIF3A, CEP152, XPA, B4GALT6, RESP18, EDDM3B, ITGB1BP2, TRAJ6, FERMT2, PSIP1, DEFB122, OR10G9, MTDH, GTF2H2B, CFTRP3, RP11-585F1.6, TRDJ3, PSPC1, KIF18A, CHD1, RAP1A,
SPRY4, ANLN, OBI1, FBXO30, TAF5, LINC00328-2P, KRTAP29-1, OR10G2, OR51J1, U2SURP, ANO3, OR4F6, VWA8P1, RBM26, SACS, TRPC6P1, ANAPC1, RP11-77K12.1, HGF, PPID, TRAV8-7, SIGLEC28P, OR8G3, OR7E129P, RP13-228J13.5,
OR6X1, NIN, FAM74A3, SMC2, MTBP, OR4C4P, OR4C48P, RTN1, DEFB117, AC018892.8, HTR1F, SYPL2, RP11-508N22.11, CTD-2021K4.1, IFNA17, SATB1, FNDC8, ARHGAP11A, OR8K3, DEFB127, SAAL1, THOC2, OR10D4P, C5orf47, KNL1,
ABCC6P1, NPIPA3, COPB1, CH17-132F21.4, TOPBP1, RP11-812E19.5, CEBPZ, RNF17, SCLT1, OR10G1P, VAMP7, CEP170P1, ZEB1, AC108938.3, OR7E37P, DRD3, RUMY4, GPR33, RP11-107C16.2, IGHV3-36, AC009237.10, RAD50, RP11-452N17.1, AC244489.1, C5orf52,
BOD1L1, MARK1, RP11-564D11.3, HNRNPD, IGHV3OR16-11, OR6M2P, RP11-252P18.1, NAF1, TOP2A, OR1D4, TRAV35, C7orf33, IGHV1OR16-3, SEC11B, PDE6H, SPINT5P, RP11-578F21.6, MYBL1, CDX4, PANX3, SLC10A5, QSER1, CHEK2P4, PRRC2C, NCAPG,
OCM, KIR2DL5B, HNRNPA3P5, NPIPB1P, OR8U3, OR2AJ1, DIAPH3, OR2L6P, NUTM2HP, ATG3, AC010091.1, ANKRD20A2P, OR6C68, DEFT1P, NUTM1, ASAP1, TBC1D21, GPR119, GOLGA8UP, HAT1, OR2L3, ATRX, POLE2, TRAV41, CFTRP1,
SLC5A4, RP4-576H24.2, ARMC9, OR6P1, F8A1, ARMC12, CFTRP2, DLX2, DIS3, IL17F, AC009963.3, OR7E1P, SOCS2, OR7E36P, RP11-483E23.9, AC124312.1, NF1P9, OR2J1, CH17-262O2.1, LIN9, ANKRD18B, INTS4P1, OR10D1P, TAS1R2, DDX1,
ADGRF5P2, RP11-467L19.6, HMGN5, KRTAP19-4, MIS18BP1, CCDC15, DLX1, TRAV7, CDK8, KIR2DL2, UMOD, ITGB1P1, SGO1, KPLCE, AC009237.13, GLYATL1P4, KIF15, OR6C5P, GGH, OR10G3, MTND5P8, OR2J2, PDSS1, RP11-468N14.09, C8orf88
